Organism: Homo sapiens
Source: DGIdb

Targets (7):
- GRIN1 (glutamate ionotropic receptor NMDA type subunit 1): inhibitor; ChEMBL
- GRIN2B (glutamate ionotropic receptor NMDA type subunit 2B): inhibitor; ChEMBL
- GRIN2D (glutamate ionotropic receptor NMDA type subunit 2D): inhibitor; ChEMBL
- GRIN2A (glutamate ionotropic receptor NMDA type subunit 2A): inhibitor; ChEMBL
- GRIN2C (glutamate ionotropic receptor NMDA type subunit 2C): inhibitor; ChEMBL
- GRIN3B (glutamate ionotropic receptor NMDA type subunit 3B): inhibitor; ChEMBL
- GRIN3A (glutamate ionotropic receptor NMDA type subunit 3A): inhibitor; ChEMBL

Compound: PERZINFOTEL
